GO term: nucleophagy
Species: Caenorhabditis elegans
Database: Gene Ontology annotations
Description: A form of autophagy, by which damaged or non-essential parts of the nucleus, or even an entire nucleus is degraded.
Identifier: GO:0044804
Synonyms: autophagy of nucleus
Parent terms: is a macroautophagy
Child terms with annotated genes: piecemeal microautophagy of the nucleus (12)
Aspect: biological process
Evidence codes: IBA biological aspect of ancestor

Genes annotated directly: involved in, IBA (5):
- atg-18 (Autophagy-related protein 18)
- D2085.7 (Integrase)
- epg-6 (Ectopic P granules protein 6)
- atg-10 (Ubiquitin-like-conjugating enzyme ATG10)
- atg-3 (Ubiquitin-like-conjugating enzyme ATG3)

Further genes annotated to more specific terms (12):
- atg-13 (Autophagy-related protein 13 homolog)
- atg-2 (Autophagy-related protein 2)
- atg-4.1 (Cysteine protease atg-4.1)
- atg-4.2 (Cysteine protease atg-4.2)
- atg-5 (Autophagy-related protein 5)
- atg-7 (Ubiquitin-like modifier-activating enzyme ATG7)
- atg-9 (Autophagy-related protein 9)
- epg-7 (Autophagy-related protein 11 C-terminal domain-containing protein)
- lgg-3 (Ubiquitin-like protein atg-12)
- T07F12.4 (Protein kinase domain-containing protein)
- unc-51 (Serine/threonine-protein kinase unc-51)
- Y105C5A.24 (Protein kinase domain-containing protein)
